Organism: Drosophila melanogaster
Source: Alliance of Genome Resources disease annotations
Evidence codes: IEA electronic annotation

Associated genes (1):
- stv (starvin): implicated via orthology, IEA based on BAG3 (Hsa)

Disease: autosomal dominant distal hereditary motor neuronopathy 15
An autosomal dominant distal hereditary motor neuronopathy that is characterized by adult onset of slowly progressive distal weakness and atrophy of the lower limbs associated with absent reflexes and that has material basis in heterozygous mutation in the BAG3 gene on chromosome 10q26.
Identifier: DOID:0051042
Synonyms: HMND15; NEUROPATHY, DISTAL HEREDITARY MOTOR, AUTOSOMAL DOMINANT 15
Parent terms: is a autosomal dominant distal hereditary motor neuronopathy
